# regulation of cell cycle phase transition (GO:1901987)

Organism: Drosophila melanogaster
Source: FlyEnrichr library GO Biological Process GeneRIF
Set type: genes linked to the term through PubMed papers that mention both

Genes (14):
192347, ban, Cdk1, CycB3, dap, Dcr-1, E2f1, elg1, foxo, mir-7, p115, Rab11, stg, tws
